OMPT
Homo sapiens, Probes & Drugs

Targets (7):
- RECQL (RecQ like helicase): biochemical pActivity 4.6
- TDP1 (tyrosyl-DNA phosphodiesterase 1): biochemical pActivity 4.5
- FBXO3 (F-box protein 3): biochemical pActivity 4.7
- FFP: biochemical pActivity 4.45
- BLM (BLM RecQ like helicase): biochemical pActivity 4.55
- LPAR3 (lysophosphatidic acid receptor 3): agonist; biochemical pActivity 7.17; cellular pActivity 6.56
- FTL (ferritin light chain): biochemical pActivity 4.3
